Gene set: glomerular capillary formation
Species: Danio rerio
Database: FishEnrichr library Phenotype GeneRIF Predicted zscore
Set type: genes predicted for the term from their co-expression with genes already linked to it

Genes (97):
ahctf1 ajuba aspm aurka axin1 bmb bmp15 brca2 buc ca15b caprin2 cdc25b cdc6 cdh1 cdt1 chd7 cnp ctcf ctnna1 cxadr cyp11a1.1 ddx27 ddx39ab dkc1 dnmt1
dock5 dtl dvl2 elovl7b epcam esco2 ezh2 fbl fgfr1a flii fzd7b galnt3 gdf3 gspt1l hcfc1a hdac1 hells hmmr irag2 itpr3 jmjd6 kif11 mid1ip1l mylipa ncapd2
ncaph ninl nipblb nucleolin nus1 pak4 pard6gb pitpnaa plk1 pou5f3 prim1 prmt6 prps1a ptch2 pwp2h rab8a rac1a racgap1 rarab rb1 ror2 rrm2 sae1 sall4 sass6
slc25a25a smad5 smarca4a smyd5 snai1a snu13b sox11b ssrp1a st14a tjp3 tmprss4a tnpo2a top2a ttk uhrf1 urb2 vangl2 vclb vrtn wdr43 wnt3a znf574
